microRNA set: regulation of intracellular transport
Species: Mus musculus
Database: miEAA, miRPathDB GO Biological process mature

microRNAs (1):
- mmu-miR-3964
